# protein aggregate center assembly

Organism: Nakaseomyces glabratus CBS 138
Source: Gene Ontology annotations
Aspect: biological process
Evidence codes: IEA electronic annotation

The reversible aggregation of misfolded proteins and chaperones, formed to shield thermosensitive proteins from degradation until conditions allow disaggregation and refolding.

Genes annotated directly (1):
- YDJ1 (type I HSP40 co-chaperone YDJ1): acts upstream of or within, IEA

Identifier: GO:0140454
Synonyms: protein aggregate center formation; protein aggregate centre assembly
Parent terms: is a cellular component assembly
